Gene list: PMC3120887__F5
Species: Homo sapiens
Database: Harmonizome dataset PFOCR Pathway Figure Associations 2024
Description: MicroRNA Expression Profiling Reveals MiRNA Families Regulating Specific Biological Pathways in Mouse Frontal Cortex and Hippocampus (Pathway Figure Optical Character Recognition, )
Study: PMC3120887
Link: https://pfocr.wikipathways.org/figures/PMC3120887__F5.html
Set type: pathway
Association: protein-pathway associations extracted from figures in published literature
Measurement: association by literature curation

Genes (13):
- MAP3K1 (mitogen-activated protein kinase kinase kinase 1)
- BAD (BCL2 associated agonist of cell death)
- DRD5 (dopamine receptor D5)
- MAP2K4 (mitogen-activated protein kinase kinase 4)
- DRD4 (dopamine receptor D4)
- NSMAF (neutral sphingomyelinase activation associated factor)
- CRAT (carnitine O-acetyltransferase)
- PTH (parathyroid hormone)
- JUN (Jun proto-oncogene, AP-1 transcription factor subunit)
- NCS1 (neuronal calcium sensor 1)
- DRD3 (dopamine receptor D3)
- DRD1 (dopamine receptor D1)
- DRD2 (dopamine receptor D2)
